# deoxyuridine phosphorylase activity

Organism: Homo sapiens
Source: Gene Ontology annotations
Aspect: molecular function
Evidence codes: IDA direct assay; IEA electronic annotation

Catalysis of the reaction: 2'-deoxyuridine + phosphate = 2-deoxy-alpha-D-ribose 1-phosphate + uracil.

Genes annotated directly (2):
- UPP2 (uridine phosphorylase 2): enables, IDA PMID:12849978; IDA (part of dUMP catabolic process; has input 2'-deoxyuridine) PMID:12849978; IEA
- UPP1 (uridine phosphorylase 1): enables, IEA

Identifier: GO:0047847
Parent terms: is a pyrimidine-nucleoside phosphorylase activity
